Disease: Edema, generalized
Species: Homo sapiens
Database: DisGeNET, all sources
UMLS: C1850534
Class: Pathologic Function

Score 0.1 to 0.3 (12):
- CD55 (CD55 molecule (Cromer blood group))
- FSHR (follicle stimulating hormone receptor)
- CFH (complement factor H)
- CFI (complement factor I)
- CD46 (CD46 molecule)
- PRF1 (perforin 1)
- PIEZO1 (piezo type mechanosensitive ion channel component 1 (Er blood group))
- PHGDH (phosphoglycerate dehydrogenase)
- COQ2 (coenzyme Q2, polyprenyltransferase)
- TMEM260 (transmembrane protein 260)
- PDSS2 (decaprenyl diphosphate synthase subunit 2)
- HELLPAR (HELLP associated long non-coding RNA)
